Organism: Danio rerio
Source: Gene Ontology annotations
Aspect: biological process
Evidence codes: IBA biological aspect of ancestor

Genes annotated directly (1):
- srgn (serglycin): involved in, IBA

GO term: granzyme-mediated programmed cell death signaling pathway
The series of molecular signals induced by granzymes which triggers the cell death of a cell. The pathway starts with reception of a granzyme signal, and ends when the execution phase of cell death is triggered. Granzymes are serine proteases that are secreted by cytotoxic T cells and natural killer cells to induce cell death in target cells.
Identifier: GO:0140507
Parent terms: is a signal transduction; part of programmed cell death
